ZNF528 (zinc finger protein 528)
Homo sapiens, ChEA3 tissue library, all tissues

Content: genes co-expressed with the factor in samples of this tissue

Co-expressed genes (300):
NPM1P25, RP11-686D22.3, WDSUB1, LL0XNC01-116E7.5, RPS4Y2, PIP4P1, STX16, SESN1, ALPK1, DTNB, SERPINI2, PRDM11, TXLNGY, ZNF639, HLA-DMA, SIGLEC15, PIGG, ANKRD50, RBM19, TCP11L2, AC019097.7, FHIP2B, CTD-2583A14.1, C2CD5, CASP10,
ZXDC, TERF2, AC005517.3, VPREB3, RP11-467L13.5, ORMDL1, CCDC163, DYRK2, TEC, AGO3, YY1AP1, RP3-347M6.1, CH17-472G23.2, CEBPZOS, ZNF880, TRAF3IP2, ACAA1, USHBP1, AC009302.2, SPDYE2B, ZNF221, AP000580.1, DHRS4L1, PPIP5K2, MTND4P30,
TRAV23DV6, ZNF724, CASP7, SPMIP8, AC092580.1, ENAM, AC241585.1, CUL4A, OLA1P3, SFXN2, ZNF37A, MTND1P15, REL, S100Z, ZNF716, TMCO4, RP11-307A17.2, AC019050.1, EGFL8, NPHP3, CCDC30, PATE4, ZNF793, LONP2, ZBTB26,
DZIP1, RAX2, CATSPERB, SAA3P, RP11-136I13.1, ZNF154, PPP5D1P, INO80C, SEPTIN7P2, FBXW7, ARHGAP30, KCNMB1, PPP1R21, PSMB10, ZNF667, PANX2, GSG1, UBA7, GNAI1, STAP1, AC245100.1, CPLANE1, RBM23, TCF23, RP11-1016B18.1,
CCDC122, MUTYH, TAPT1, STRC, HMGB3P4, CEACAM22P, ZNF726, CCNYL2, PPIAP9, SEC14L6, ABCA17P, ZNF814, RPL37P1, RINL, HOGA1, ACOT11, ZBTB8A, ZYG11B, HMGN2P46, CCDC125, PPIAP26, ZNF124, TMEM210, CTB-50L17.14, RP11-419C5.2,
FAM161B, STRIP1, VSIG1, SLC30A2, PCDHGA8, AC079807.1, RPS11P6, ACTR10, SHE, RP11-266I3.1, SLIRP-OT1, PCDHA4, ZNF605, EXPH5, ZNF891, ETFBKMT, CTD-2547L16.3, HTRA4, ZNF713, MCF2L2, CCDC27, PDZD7, MPV17L, MPP1, TP53INP1,
ZNF8, ZNF445, RP11-288H12.3, RPS4XP16, RP11-1348G14.1, COX4I1P2, VENTXP4, PAX4, PANO1, ANXA2R, RPS24P18, ZNF843, NPM1P22, CFAP69, DMBT1L1, C6orf141, ZNF470, TEX13C, TSLIG3C, PKNOX1, WTIP, C4orf36, P2RX5-TAX1BP3, BTF3L4, RP11-289K10.1,
RP11-291L19.1, PLA2G2C, OPRD1, FLACC1, MINDY3, AC010287.1, DZANK1, INTU, TOGARAM2, OR7D2, BCAS4, RP11-551L14.4, VMAC, DGLUCY, BNIP3P37, RP11-648O15.1, RP11-3L10.3, MED15P9, CATSPERG, CATIP, TMEM256-PLSCR3, MLLT10, KPNA5, FBXO27, RP5-1000K24.2,
SPDYE21, MTND2P12, DCAF16, AC093142.2, ZNF785, MBD5, ASPA, PCDHB13, ZNF668, KARS1P2, ZNF254, RP11-624J6.2, ZNF430, PHF11, GRPEL2, RP11-586D19.1, ZNF471, MME, LY6G5C, C2orf92, MOGAT3, SLC35G3, CA5A, HTN1, AL023806.1,
AC007325.1, CFAP92, C15orf40, TMEM212, ITCH, PDCD6IPP2, PTGR2, AP002962.1, NIFKP4, CDKL5, MRPL49P1, FRMPD3, CLN5, DENND6A, ZNF382, RPAP2, ATP6V0A2, ZNF658, SMAD1, MAN1C1, ARIH1, C2orf81, CYB5R5, ZNF675, LCMT2,
SLC30A4, IGHVII-20-3, C10orf143, HEMK1, RPH3AL, ZNF527, RPS6KA5, CNR2, FAM228B, GALR1, MTFMT, ZNF487, ZBTB8B, BCL2L15, TMEM236, USP9YP4, KLF12, RPL23AP78, LDHAL6CP, SLC9A4, SPIRE2, EFCAB12, TRIM24, H2BP2, SLC35E3,
RPP14, NDUFAF6, RP11-568K15.1, TBXA2R, ZBTB25, HOOK3, SPDYE16, CROCCP3, ZNF506, FAM221A, RP11-113K21.1, RP11-218F4.2, SHISA9, HELB, UBAP1L, RPL7AP10, RP11-690G19.4, STK33, RGS12, RP11-364B6.2, OR13I1P, CCDC198, ZNF442, CMTM7, KCNG4
